Phenotype: fermentative metabolism: increased
Species: Saccharomyces cerevisiae S288C
Database: Saccharomyces Genome Database phenotype annotations
Description: Growth with energy derived from fermentation; growth on a fermentable carbon source such as glucose.
Child terms with annotated genes: fermentative metabolism: increased (maltose) (6); fermentative metabolism: increased (xylose) (1)

Genes whose perturbation gives this phenotype (14):
- FLO10 (Flo10p): overexpression, classical genetics, increased ethanol production PMID:37525255
- NPR1 (serine/threonine protein kinase NPR1): null, classical genetics, npr1Δ continued to evolve significantly higher amount of carbon dioxide than BY4741 from day 6 to th PMID:40403977
- FLO5 (flocculin FLO5): overexpression, classical genetics, increased ethanol production PMID:37525255
- POG1 (Pog1p): overexpression, homozygous diploid, fermentation ability in high-sucrose dough PMID:23800735
- ALD4 (aldehyde dehydrogenase (NADP(+)) ALD4): null, classical genetics, glucose (20%), enhanced fermentation based on a 15.29% reduction in residual sugar and increased production of CO2  PMID:39462103
- MSN2 (stress-responsive transcriptional activator MSN2): overexpression, homozygous diploid, freeze-thaw treatment, total evolved CO2 increased in dough containing industrial baker's yeast PMID:22451415
- ADY2 (Ady2p): null, classical genetics PMID:28606754
- RIM15 (protein kinase RIM15): null, classical genetics PMID:27633130
- ATG32 (mitophagy protein ATG32): null, classical genetics, fermentation ability increased during brewing of sake with a low nutrition but not during brewing of PMID:24271183; null, homozygous diploid PMID:24271183
- YCR102C (uncharacterized protein): overexpression, classical genetics, Enhanced ethanol fermentation in the presence of lignocellulose-derived inhibitors by overexpression PMID:31374572
- HOG1 (mitogen-activated protein kinase HOG1): null, classical genetics, increased production of ethanol, decreased production of glycerol PMID:40499668
- CRZ1 (DNA-binding transcription factor CRZ1): overexpression, classical genetics, increased glucose consumption, increased EtOH production PMID:39358483; overexpression, classical genetics PMID:40319324
- DAL80 (Dal80p): overexpression, classical genetics PMID:40319324
- SUC2 (beta-fructofuranosidase SUC2): reduction of function, classical genetics, Measured as CO2 production by dough fermentation for 2h PMID:36201138

Further genes annotated to more specific terms (7):
- SPP1 (Spp1p)
- HXK2 (hexokinase 2)
- SDC1 (Sdc1p)
- SWD3 (Swd3p)
- SWD1 (COMPASS subunit protein SWD1)
- BRE2 (Bre2p)
- SET1 (histone methyltransferase SET1)
